Organism: Mus musculus
Source: CellMarker 2.0
Tissue: Prostate
Condition: normal

Marker genes (2):
- Cd24a (CD24a antigen): experiment (PMID 17185413)
- Itga6 (integrin alpha 6): experiment (PMID 17185413)

Cell type: Luminal epithelial cell, Prostate
Cell Ontology: CL:0002237
Papers: Isolation and functional characterization of murine prostate stem cells. Proceedings of the National Academy of Sciences of the United States of America 2006 (PMID 17185413)
